# SP6 (Sp6 transcription factor)

Organism: Homo sapiens
Source: ChEA3 tissue library, all tissues
Content: genes co-expressed with the factor in samples of this tissue

Co-expressed genes (300):
XAGE3, SIGLEC6, ATP6V1B1, PAGE4, ERVFRD-1, PRSS8, XAGE2, PGF, WNT11, YAP1, ERVV-2, ADAMTS19, MRGPRX1, LAMA5, DLX3, MYO7A, MSX2, MUC15, CGB8, SACK1D, CGB3, FUT4, SLC2A3, NLRP2, CRYBG2,
LARGE2, KSR1, CDC42BPG, JUP, WNT6, ERVV-1, DOCK9, CCNE1, RBBP8NL, RP11-495P10.9, ANGPT4, VGLL1, TEAD3, BCAM, IGF2, GPR32, LRP2, CLDN4, SPINT1, CGA, PRSS22, OVOL1, GNA12, SEMA4C, PKP3,
SCML2P1, CGB5, GRAMD2A, SLC2A14, NTF4, EPO, SSH3, TMPRSS13, PRR9, GRHL1, TINAGL1, GATA2, DLX4, RAB11FIP4, BCL9L, TFAP2C, SACK1H, HIC2, RPS6KA4, ODAM, SLC12A3, KLRG2, STS, EPPK1, CAPN1,
CDX1, SLC7A2, AXIN2, RAC3, ST14, SH3GLB2, RHOBTB1, DAG1, ABCA4, POGLUT3, VWA1, ATG9B, ANKS1A, GPR78, MAB21L4, DLG5, FREM2, PLXNA1, CTSV, SLC29A2, CCDC183, KANK4, ARHGEF16, CCKBR, CH507-9B2.2,
RHOU, TINCR, ARID3A, CDH1, AGRN, TJP3, ZNF750, CORO2A, KLF5, PLD2, PRSS12, RHPN2, RAD23B, CNOT12, LMX1B, EPS8L2, ELMO3, CNNM4, PWWP2B, KRT18, LSR, CTNND1, ESRRA, SYCP2, ANXA8L1,
ANO9, F11R, ISM2, FIGNL2, NOS2, EPHB4, RHBDF1, KRT23, EPS8L1, ALS2CL, B4GALNT3, NR2F6, JAG2, TSPAN15, SLC22A11, FSCN2, MNMIP1, A4GALT, FIBCD1, SLC46A1, KRT19, NECTIN1, BOP1, RAB25, PTK7,
ESRP2, TEAD4, NHSL3, IRX4, ITPKC, AIF1L, NIBAN2, NECTIN4, P2RY6, SDC4, PLEKHG6, TRIM28, MTHFD1L, DSP, KREMEN2, PTH1R, ERF, NFE2L3, CLDN7, GREB1L, P4HB, PDIA3, CEP170B, MICALL1, BAIAP2L1,
INPPL1, PPFIA1, ANXA8, DAPK1, SLC1A5, LLGL2, YBX2, DVL3, ATP6V1C2, TPD52L2, PTPRU, AC234582.2, PPP1R13L, PSMD3, TP73, SLC4A2, AMOTL2, NOTCH3, GANAB, INTS1, LYPD3, PTGES, ARFGAP1, CGB7, AHCY,
SLC2A8, SH2D4A, ERVW-1, ATP7B, WWC1, TRAF4, SLC3A2, GET4, SREBF1, ZDHHC5, CBLC, MINK1, GAB2, MYH14, PIK3C2A, PTPRF, FHDC1, NPEPPS, ZNF768, MPZL1, ARHGAP29, MYBL2, SLC30A1, CDX2, NECTIN2,
BMP7, SMAGP, KRT9, TMEM54, SMARCD2, PIEZO1, SAPCD2, RAB20, ADAMTSL4, RPRD1B, SLC5A6, KRT8, DNAJC15, TACSTD2, FASN, LRRC59, AP1S1, FOXI3, STARD10, SDC1, ITGB4, EPN3, ANXA3, FXYD4, ABHD17AP1,
AP1M2, SLC7A1, CORO1B, IRF6, PI4KAP2, MOGS, VPS37C, SCAF1, LRP5, UBE2Z, GPR107, RGL2, OBSL1, NCOR2, PREB, SCRIB, ENPEP, CELSR1, TMEM141, MAFK, LAD1, ACSF2, ARHGAP8, ENTPD8, SMG5,
HDGF, LAMB1, SLC9A1, SEMA6A, GIPC1, ELF3, PLCB3, RXRA, ZNRF2, SLC39A1, TUBGCP3, KCTD11, CLUH, DNMT3L, ZDHHC20, SPINT2, HYOU1, SLC35C1, DHCR7, SURF4, ERO1A, CEBPA, NFE2L1, PPL, MDFI
